GO term: Nem1-Spo7 phosphatase complex
Species: Saccharomyces cerevisiae S288C
Database: Gene Ontology annotations
Description: A protein serine/threonine phosphatase complex that is involved in nuclear envelope organization, and contains proteins known in budding yeast as Nem1p and Spo7p.
Identifier: GO:0071595
Parent terms: is a protein serine/threonine phosphatase complex; is a membrane protein complex; part of nuclear outer membrane-endoplasmic reticulum membrane network
Aspect: cellular component
Evidence codes: IBA biological aspect of ancestor; IDA direct assay; IPI physical interaction

Genes annotated directly (2):
- SPO7 (Nem1-Spo7 phosphatase regulatory subunit SPO7): part of, IDA PMID:25359770; IPI with NEM1 PMID:9822591; IBA
- NEM1 (Nem1-Spo7 phosphatase catalytic subunit NEM1): part of, IDA PMID:25359770; IPI with SPO7 PMID:9822591
